# extracellular region

Organism: Candida albicans SC5314
Source: Gene Ontology annotations
Aspect: cellular component
Evidence codes: IBA biological aspect of ancestor; IDA direct assay; IEA electronic annotation; IMP mutant phenotype; ISM sequence model; ISS sequence or structural similarity

The space external to the outermost structure of a cell. For cells without external protective or external encapsulating structures this refers to space outside of the plasma membrane. This term covers the host cell environment outside an intracellular parasite.

Genes annotated directly (102):
- ADE8 (phosphoribosylglycinamide formyltransferase): located in, IDA PMID:34201883
- ADH1 (Adh1p): located in, IDA PMID:11700367
- ALS1 (adhesin factor ALS1): located in, IDA PMID:34201883
- ALS3 (adhesin ALS3): located in, IDA PMID:20641015; IDA PMID:19399183
- ALS4 (Als4p): located in, IDA PMID:20641015
- APE2 (metallo-aminopeptidase): located in, IDA PMID:20641015; ISM PMID:18637841 | is active in, IBA
- BGL2 (glucan 1,3-beta-glucosidase): located in, IDA PMID:20641015; IDA PMID:19555771; IDA PMID:34201883 | is active in, IBA
- CAALFM_C103510CA (uncharacterized protein): located in, IDA PMID:34201883
- CAALFM_C110810WA (uncharacterized protein): located in, IEA | is active in, IBA
- CAALFM_C209600CA (uncharacterized protein): located in, IDA PMID:34201883
- CAALFM_C306920WA (putative phosphomutase): located in, IDA PMID:34201883
- CAALFM_CR09240CA (uncharacterized protein): located in, IDA PMID:34201883
- CHT1 (Cht1p): located in, IDA PMID:20641015; IDA PMID:34201883 | is active in, IBA
- CHT2 (GPI-linked chitinase CHT2): located in, IDA PMID:20641015; IDA PMID:19555771 | is active in, IBA
- CHT3 (Cht3p): located in, IDA PMID:20641015; IDA PMID:19555771; IDA PMID:16214381; IMP PMID:16214381; 1 more | is active in, IBA
- CIP1 (Cip1p): located in, IDA PMID:34201883
- CMI1: located in, IDA PMID:39084229
- COI1 (Coi1p): located in, IDA PMID:20641015; IDA PMID:34201883
- CRH11 (transglycosylase): located in, IDA PMID:20641015 | is active in, IBA
- CSA2 (Csa2p): located in, IDA PMID:27617569; IDA PMID:20641015
- CYP5 (peptidylprolyl isomerase family protein): located in, IDA PMID:20641015
- DAG7 (Dag7p): located in, IDA PMID:20641015
- ECE1 (candidalysin): located in, IDA PMID:27027296; IDA PMID:34201883
- ECM33 (Ecm33p): located in, IDA PMID:20641015; IDA PMID:34201883
- ECS2: located in, IDA PMID:34201883
- ENG1 (endo-1,3(4)-beta-glucanase): located in, IDA PMID:20641015
- ENO1 (phosphopyruvate hydratase): located in, IDA PMID:8106783
- FGR41 (Fgr41p): located in, IDA PMID:20641015
- GCA1 (Gca1p): located in, IDA PMID:20641015; ISS PMID:10520161
- GCA2 (Gca2p): located in, IDA PMID:20641015
- GCY1 (glycerol 2-dehydrogenase (NADP(+))): located in, IDA PMID:34201883
- GRP2 (Grp2p): located in, IDA PMID:34201883
- HEX1 (Hex1p): located in, IDA PMID:9385137; IDA PMID:20641015; IDA PMID:34201883; ISS PMID:12734798 | is active in, IBA
- HSP70 (Hsp70 family chaperone): located in, IDA PMID:38247818
- HYR1 (Hyr1p): located in, IDA PMID:19399183
- IFF11 (Iff11p): located in, IDA PMID:17371861
- KAR2 (Hsp70 family ATPase): located in, IDA PMID:20641015
- KER1: located in, IDA PMID:34201883
- KRE9 (Kre9p): located in, IDA PMID:34201883 | is active in, IBA
- LIP1 (Lip1p): located in, IDA PMID:9043110; ISS PMID:12734798
- LIP10 (Lip10p): located in, ISS PMID:11131027; ISS PMID:12734798
- LIP2 (Lip2p): located in, ISS PMID:11131027; ISS PMID:12734798
- LIP3 (Lip3p): located in, ISS PMID:11131027; ISS PMID:12734798
- LIP4 (Lip4p): located in, ISS PMID:11131027; ISS PMID:12734798
- LIP5 (Lip5p): located in, ISS PMID:11131027; ISS PMID:12734798
- LIP6 (Lip6p): located in, ISS PMID:11131027; ISS PMID:12734798
- LIP7 (Lip7p): located in, ISS PMID:12734798
- LIP8 (Lip8p): located in, ISS PMID:11131027; ISS PMID:12734798
- LIP9 (Lip9p): located in, ISS PMID:11131027; ISS PMID:12734798
- MAL2 (oligo-1,6-glucosidase IMA1): located in, IDA PMID:1974885; IDA PMID:34201883
- MDG1 (Mdg1p): located in, IDA PMID:34201883
- MET15 (bifunctional cysteine synthase/O-acetylhomoserine aminocarboxypropyltransferase): located in, IDA PMID:34201883
- MFALPHA (mating pheromone alpha): located in, IEA
- MNT1 (alpha-1,2-mannosyltransferase KTR1): located in, IDA PMID:20641015
- MP65 (putative family 17 glucosidase): located in, IDA PMID:20641015; IDA PMID:19555771; IDA PMID:10639435; IDA PMID:34201883 | is active in, IBA
- MSB2 (Msb2p): located in, IDA PMID:20641015; IDA PMID:19555771 | is active in, IBA
- NIT3 (putative hydrolase): located in, IDA PMID:34201883
- OFR1 (Ofr1p): located in, IDA PMID:34201883
- OP4 (Op4p): located in, IDA PMID:20641015
- PDI1 (protein disulfide isomerase): located in, IDA PMID:20641015
- PGA12 (Pga12p): located in, IDA PMID:34201883
- PGA4 (1,3-beta-glucanosyltransferase): located in, IDA PMID:20641015; IDA PMID:34201883
- PGA45 (Pga45p): located in, IDA PMID:20641015
- PHO100 (Pho100p): located in, IDA PMID:15870471
- PHO112 (Pho112p): located in, IEA
- PHR1 (Phr1p): located in, IDA PMID:20641015
- PIR1 (beta-1,3-glucan linked protein): located in, IDA PMID:20641015; IDA PMID:19555771
- PLB1 (Plb1p): located in, IDA PMID:9748287; ISS PMID:9748287 | is active in, IBA
- PLB4.5 (Plb4.5p): located in, IDA PMID:20641015 | is active in, IBA
- PRA1 (Pra1p): located in, IDA PMID:20641015; IDA PMID:19850343; IDA PMID:17277107; IDA PMID:34201883 | is active in, IBA
- PRY1 (Pry1p): located in, IDA PMID:20641015 | is active in, IBA
- PST2 (Pst2p): located in, IDA PMID:34201883
- RBE1 (sterol-binding protein): located in, IDA PMID:20641015; IDA PMID:34201883 | is active in, IBA
- RBP1 (peptidylprolyl isomerase): located in, IDA PMID:34201883
- RBT1 (adhesin RBT1): located in, IDA PMID:20641015
- RBT4 (Rbt4p): located in, IDA PMID:30080909; IDA PMID:20641015; ISS PMID:12734798 | is active in, IBA
- RBT5 (Rbt5p): located in, IDA PMID:20641015 | is active in, IBA
- RBT7 (Rbt7p): located in, ISS PMID:10978273; ISS PMID:12734798 | is active in, IBA
- RHD3 (Rhd3p): located in, IDA PMID:20641015; IDA PMID:34201883
- SAH1 (adenosylhomocysteinase): located in, IDA PMID:34201883
- SAP1 (aspartyl protease SAP1): located in, IDA PMID:8407785; ISS PMID:12734798 | is active in, IBA
- SAP10 (aspartyl protease SAP10): located in, IDA PMID:20641015; IDA PMID:34201883 | is active in, IBA
- SAP2 (Sap2p): located in, IDA PMID:8407785; IDA PMID:8845753; IDA PMID:8478090; IDA PMID:15997114; 1 more | is active in, IBA
- SAP3 (aspartyl protease SAP3): located in, IDA PMID:8407785; ISS PMID:12734798 | is active in, IBA
- SAP4 (Sap4p): located in, IDA PMID:20641015; IDA PMID:12427964; ISS PMID:12734798 | is active in, IBA
- SAP5 (Sap5p): located in, IDA PMID:20641015; IDA PMID:12427964; ISS PMID:12734798 | is active in, IBA
- SAP6 (aspartyl protease SAP6): located in, IDA PMID:20641015; IDA PMID:12427964; ISS PMID:12734798 | is active in, IBA
- SAP7 (Sap7p): located in, ISS PMID:12734798 | is active in, IBA
- SAP8 (Sap8p): located in, IDA PMID:20641015; IDA PMID:8478090; IDA PMID:34201883; ISS PMID:12734798 | is active in, IBA
- SCW11 (putative glucan endo-1,3-beta-D-glucosidase): located in, IDA PMID:20641015; IDA PMID:19555771 | is active in, IBA
- SIM1 (SUN family protein): located in, IDA PMID:20641015; IDA PMID:19555771
- SOD4 (Sod4p): located in, IDA PMID:20641015 | is active in, IBA
- SOD5 (Sod5p): located in, IDA PMID:20641015 | is active in, IBA
- SOL3 (6-phosphogluconolactonase): located in, IDA PMID:34201883
- SSR1 (Ssr1p): located in, IDA PMID:20641015
- SUN41 (putative glucosidase): located in, IDA PMID:20641015; IDA PMID:17905924
- TOS1 (Tos1p): located in, IDA PMID:20641015; IDA PMID:19555771
- UBI3 (ubiquitin-ribosomal 40S subunit protein S31 fusion protein): located in, IDA PMID:20641015
- UTR2 (Utr2p): located in, IDA PMID:20641015 | is active in, IBA
- XOG1 (glucan 1,3-beta-glucosidase): located in, IDA PMID:20641015; IDA PMID:19555771; IDA PMID:10469155; IDA PMID:1789004 | is active in, IBA
- XYL2 (L-iditol 2-dehydrogenase): located in, IDA PMID:34201883
- YWP1 (Ywp1p): located in, IDA PMID:20641015; IDA PMID:19555771; IDA PMID:15870471

Genes annotated directly: is active in, IBA (29):
ASM3, CAALFM_C104800CA, CAALFM_C107040CA, CAALFM_C400850CA, CAALFM_C401220CA, CAALFM_C500530WA, CAALFM_C504260WA, CAALFM_C703860WA, CAALFM_CR00650WA, CAALFM_CR00660WA, CHT4, CRH12, CSA1, ECM14, EXG2, HAP41, PGA10, PGA7, PLB2, PLB3, PLB5, PRB1, RNY11, SAP9, SCW4,
SOD6, SPO1, SPR1, YPS7

Further genes annotated to more specific terms (231):
ESS1, GLX3, PGI1, UGA1, HWP1, GPH1, DOT4, HYR4, CAALFM_C501230CA, BMH1, CDR2, RHO1, CAALFM_C203130WA, PGA13, ATP1, SAM2, TSA1, HPT1, CAALFM_C504940WA, VAC8, RPS23A, PGA59, CIS304, RPN1, SRP40,
CBP1, APT1, THR4, MTS1, PTH1, YKT6, HSP12, ADO1, CDR1, RPS3, SSC1, YCK2, WBP1, EAP1, RIB3, RPS14B, ASC1, TMA19, DFG5, CRD2, TEF2, CAALFM_C700190WA, TKL1, RPD31, DSE1,
RPS20, MMS2, HGT1, WH11, TSA1B, HYR3, ERO1, RPL23A, AHP1, GUK1, TRR1, ALS7, ARF3, MDH1-1, GPM1, OLE1, URA5, PDC11, PGA30, ACO1, CSP37, PGA6, SUR7, APR1, PMA1,
CAALFM_C703030WA, RAD6, SNZ1, ADH2, IPP1, CHS3, IFF4, CAALFM_C602480WA, ATC1, SEC4, GPD2, RRS1, EBP1, PGA31, FDH1, ROM2, PHM7, ATP20, CAT1, NOT5, EFT2, CAALFM_C207290WA, SSB1, ALS5, CSP1,
CIS303, PST3, AGO1, IFF6, ALS6, ENA21, PNC1, PIR32, RNR1, TIF4631, CAALFM_C303410CA, TPI1, URA3, CAALFM_C704280CA, PHR2, CAALFM_CR08050CA, SNU13, TRX1, CCW14, MET6, SAM4, CAALFM_C207630CA, CSH1, RBR3, PGA5,
SDH2, ASR2, CAALFM_C603320WA, FBA1, DOG1, ECM331, RAX2, TTR1, SEC61, CAALFM_CR10170CA, CEF3, FET34, IFF8, ALS9, IFR2, DDR48, GND1, CDC21, YNK1, PRT1, C5_02110W_A, GPM2, YCP4, GNA1, FUR1,
NCE102, LEU2, SSA2, CIS302, CIS308, CPR3, CAALFM_C401420WA, CDC19, YPT31, RSR1, CDC42, SRB1, CAALFM_C404800WA, CYC3, MIR1, GAP4, CAR1, CAALFM_C104200CA, TDH3, VPS21, FAA4, RPL14, PHR3, PFY1, CYP1,
GCS1, RPS6A, IFD6, ATP14, RPL38, IFF9, GSC1, CAALFM_C208160CA, HEM13, DAP1, THI4, RHO3, CAALFM_C700070CA, ALS2, WSC1, YPT1, CAALFM_C113270WA, INO1, CAALFM_C113290WA, ERG20, CIS312, RPS13, CAALFM_CR08480CA, VMA7, HSP90,
PGK1, IFF3, C5_04300C_A, CAALFM_C604280WA, LHP1, BUD2, HWP2, PHO113, PHO114, PMM1, CAALFM_C102330CA, POR1, PGA62, CAALFM_C301720CA, EVP1, TEF1, CSP2, RAC1, CIS301, TAL1, FCA1, PGA52, GAP1, HBR2, IFF5,
HGT6, UGP1, RPS1, SSO2, CAALFM_CR08380CA, HGT7

Identifier: GO:0005576
Synonyms: extracellular
Parent terms: is a cellular anatomical structure
Child terms with annotated genes: external encapsulating structure (270); periplasmic space (5); extracellular organelle (77)
